abnormal lung size
Mus musculus (genes given as human orthologs), Harmonizome dataset MPO Gene-Phenotype Associations

anomaly in the size of the lung compared to controls (Mammalian Phenotype Ontology, MP_0004881)

Link: http://www.informatics.jax.org/searches/Phat.cgi?id=MP:0004881
Set type: phenotype
Association: gene-phenotype associations from phenotyping studies of knockout mice
Measurement: association by various assays depending on phenotype

Genes (120):
- ABCA3 (ATP binding cassette subfamily A member 3)
- ACAN (aggrecan)
- ACE2 (angiotensin converting enzyme 2)
- ADAM17 (ADAM metallopeptidase domain 17)
- ADGRA2 (adhesion G protein-coupled receptor A2)
- ADGRF5 (adhesion G protein-coupled receptor F5)
- ADRA2B (adrenoceptor alpha 2B)
- ATP7A (ATPase copper transporting alpha)
- ATR (ATR checkpoint kinase)
- BAG6 (BAG cochaperone 6)
- BMAL1 (basic helix-loop-helix ARNT like 1)
- CBY1 (chibby 1, beta catenin antagonist)
- CCN2 (cellular communication network factor 2)
- CELSR1 (cadherin EGF LAG seven-pass G-type receptor 1)
- COL2A1 (collagen type II alpha 1 chain)
- CPLANE1 (ciliogenesis and planar polarity effector complex subunit 1)
- CREB1 (cAMP responsive element binding protein 1)
- CREBBP (CREB binding lysine acetyltransferase)
- CSRP3 (cysteine and glycine rich protein 3)
- CYLD (CYLD lysine 63 deubiquitinase)
- DCHS1 (dachsous cadherin-related 1)
- DEDD (death effector domain containing)
- DHCR7 (7-dehydrocholesterol reductase)
- DLG1 (discs large MAGUK scaffold protein 1)
- ERRFI1 (ERBB receptor feedback inhibitor 1)
- ESR1 (estrogen receptor 1)
- EYA1 (EYA transcriptional coactivator and phosphatase 1)
- FAT4 (FAT atypical cadherin 4)
- FBLN1 (fibulin 1)
- FEN1 (flap structure-specific endonuclease 1)
- FENDRR (FOXF1 adjacent non-coding developmental regulatory RNA)
- FGF10 (fibroblast growth factor 10)
- FGF18 (fibroblast growth factor 18)
- FGF9 (fibroblast growth factor 9)
- FGFR2 (fibroblast growth factor receptor 2)
- FSTL1 (follistatin like 1)
- FUZ (fuzzy planar cell polarity protein)
- FXR1 (FMR1 autosomal homolog 1)
- GLI2 (GLI family zinc finger 2)
- GLI3 (GLI family zinc finger 3)
- GPC3 (glypican 3)
- GPI (glucose-6-phosphate isomerase)
- GRB10 (growth factor receptor bound protein 10)
- HBEGF (heparin binding EGF like growth factor)
- HCK (HCK proto-oncogene, Src family tyrosine kinase)
- HES1 (hes family bHLH transcription factor 1)
- HEY2 (hes related family bHLH transcription factor with YRPW motif 2)
- HHIP (hedgehog interacting protein)
- HLX (H2.0 like homeobox)
- HOXA5 (homeobox A5)
- HSPB8 (heat shock protein family B (small) member 8)
- HYAL1 (hyaluronidase 1)
- IFT88 (intraflagellar transport 88)
- IGF2R (insulin like growth factor 2 receptor)
- KCNQ1OT1 (KCNQ1 opposite strand/antisense transcript 1)
- KIF7 (kinesin family member 7)
- KIFAP3 (kinesin associated protein 3)
- KLF3 (KLF transcription factor 3)
- LAMA5 (laminin subunit alpha 5)
- LAMC1 (laminin subunit gamma 1)
- LDHA (lactate dehydrogenase A)
- LOX (lysyl oxidase)
- LRP4 (LDL receptor related protein 4)
- LTBP4 (latent transforming growth factor beta binding protein 4)
- MAPK6 (mitogen-activated protein kinase 6)
- MARK2 (microtubule affinity regulating kinase 2)
- MGP (matrix Gla protein)
- MKS1 (MKS transition zone complex subunit 1)
- MMP14 (matrix metallopeptidase 14)
- MYCN (MYCN proto-oncogene, bHLH transcription factor)
- MYOG (myogenin)
- NEK6 (NIMA related kinase 6)
- NFE2L2 (NFE2 like bZIP transcription factor 2)
- NFIB (nuclear factor I B)
- NKX2-1 (NK2 homeobox 1)
- NOL3 (nucleolar protein 3)
- NPC1 (NPC intracellular cholesterol transporter 1)
- NPC2 (NPC intracellular cholesterol transporter 2)
- NR3C1 (nuclear receptor subfamily 3 group C member 1)
- NUBP1 (NUBP iron-sulfur cluster assembly factor 1, cytosolic)
- PBRM1 (polybromo 1)
- PBX1 (PBX homeobox 1)
- PCSK5 (proprotein convertase subtilisin/kexin type 5)
- PDGFRA (platelet derived growth factor receptor alpha)
- PKD1 (polycystin 1, transient receptor potential channel interacting)
- POR (cytochrome p450 oxidoreductase)
- PPARGC1A (PPARG coactivator 1 alpha)
- PRDM16 (PR/SET domain 16)
- PRRX1 (paired related homeobox 1)
- PTGER4 (prostaglandin E receptor 4)
- PTGES3 (prostaglandin E synthase 3)
- PTH1R (parathyroid hormone 1 receptor)
- PTHLH (parathyroid hormone like hormone)
- RAF1 (Raf-1 proto-oncogene, serine/threonine kinase)
- RDH10 (retinol dehydrogenase 10)
- RSPO2 (R-spondin 2)
- SCNN1G (sodium channel epithelial 1 subunit gamma)
- SCRIB (scribble planar cell polarity protein)
- SEC24B (SEC24 homolog B, COPII component)
- SHH (sonic hedgehog signaling molecule)
- SNORD50A (small nucleolar RNA, C/D box 50A)
- SNORD50B (small nucleolar RNA, C/D box 50B)
- SNX5 (sorting nexin 5)
- SOX11 (SRY-box transcription factor 11)
- SPEG (striated muscle enriched protein kinase)
- SPP1 (secreted phosphoprotein 1)
- STK40 (serine/threonine kinase 40)
- SYNE1 (spectrin repeat containing nuclear envelope protein 1)
- TBC1D32 (TBC1 domain family member 32)
- TCF21 (transcription factor 21)
- TGFB3 (transforming growth factor beta 3)
- TLR2 (toll like receptor 2)
- TLR4 (toll like receptor 4)
- TRPS1 (transcriptional repressor GATA binding 1)
- VANGL2 (VANGL planar cell polarity protein 2)
- WDR35 (WD repeat domain 35)
- WNT2 (Wnt family member 2)
- WNT7B (Wnt family member 7B)
- WWTR1 (WW domain containing transcription regulator 1)
- ZFPM2 (zinc finger protein, FOG family member 2)
